Sap130 (Sin3A associated protein 130)
Mus musculus, TFLink, small- and large-scale evidence

Targets (3427):
Glb1l, Abr, Samhd1, Pan3, Spata6, Soat1, Tradd, Fermt2, Tmem135, Gins2, Atl1, Neurl4, Kif11, Fpgt, Kmt5b, Myo6, Dll3, Rbm18, Tulp4, Tfb2m, Nfkbie, Pgap2, Prr14, Bend7, Efhd2,
Spef2, 2410002F23Rik, Tapt1, Brd9, Med31, Brap, Fgf2, Maskbp3, Grk4, Tmem198, Cacnb4, Znrd2, Ctdnep1, Mat2a, Hey2, BC049762, Gnl3, Ass1, Smg7, Dcun1d5, Igf2, Zbtb7b, Shisa5, Rad51ap2, Epc1,
Zfp524, Scly, Zfp882, Yipf1, Cox7c, Nsdhl, Ache, Dennd1a, Edem3, Washc1, Zfp65, Pik3cb, Mks1, Fam222a, Ythdf1, Arhgap4, Phf2, Ubl4a, Rhpn1, Dnase2a, Tmem167, Dcaf11, Fndc3c1, Tex26, Sapcd2,
E2f3, Pcsk4, Arhgap44, Ino80, Kiz, Uxs1, Epha7, Meig1, Ptprz1, Rsu1, Cdk12, Psen1, Pdlim5, Surf2, Gorasp2, Pth1r, Mtor, Pus7, Vamp5, Pias3, Nol12, Stx5a, Dvl3, Maf, Nek2,
Zdhhc24, Plekha7, Coil, Stk38, Med28, Rxylt1, Zmiz1, Ctcf, Cars1, Sf3a3, Kif18a, Taldo1, Ncoa5, Rnf114, Brf2, Cpne5, B9d2, Psenen, Sar1b, Aff2, Rims4, Aak1, Man2b2, Ccdc122, Nup214,
Magohb, Zfp784, Gpr3, Arhgef11, Gnptab, Uhrf2, Ppat, Slmap, Tpr, Eef1d, Gpr176, Klf7, Ric8a, Rbpms2, Map3k1, Paqr7, Kif7, Trub2, Rnf19b, Orc6, Stk10, Chrm3, Prelid3a, Pex16, Gucd1,
H1f10, Ankra2, Nfkbil1, Hspb6, Map1a, Dnajc5, Celf6, Dnajc8, Mrpl16, Arid4b, Klf11, Pcf11, Lig1, Ralgapa2, Sugp2, Map3k7, Nxf1, Abhd14a, Fbf1, Ppm1m, Gnl1, Nek11, Zbtb5, Kmt5a, Peds1,
Chtf8, Efhc1, Marchf2, Hmg20b, Cct5, Klf4, Cep19, Kansl1, 1810024B03Rik, Tmem183a, Cep290, Riok3, Plekhb2, Opa3, Wdr91, Ulk2, Ubxn11, Prickle2, Pim3, Tap2, Rasa4, Ptges2, Cox5b-ps, Mrpl2, Actb,
Ssx2ip, Calr, Tfip11, Nt5c2, Ptpn13, Fzr1, Sdccag8, Srsf9, Cluh, Tmem161a, Izumo4, Golm2, Fbxo22, Rsrc1, Ciao1, Gm20715, Ddhd1, Glcci1, Ccnt1, Ift140, Pigq, Ybx1, Alyref, Trmt1l, Slc12a2,
Sdad1, Hook1, Bin3, Sft2d1, Rsrc2, Thoc1, Cacna2d1, Rad9b, Senp3, Gm10762, Gfra4, A730071L15Rik, Slc10a7, Stt3a, Mesd, Kat7, Slc35h1, Sh3gl3, Polr2i, Ramacl, Ergic3, Ddx54, Elp5, Smarcad1, C8g,
Ppp4r1, Zscan12, Neil3, Pnkd, Ulk4, Scn5a, Rps20, Aimp2, Afg2a, Rps15a, Actl6a, Fdx1, Tbkbp1, Zscan2, Atp8a1, Ugcg, Tmed3, Prdm9, Tnk2, Surf1, Dido1, Tfrc, Eef1akmt3, Nuf2, Rps6ka2,
Tada2b, Abat, Coq3, Slc75a1, Gm527, Men1, Arhgap39, Gm9903, Ak4, Asphd1, Fyco1, Ndufs3, Ccnb2, Ccnb1, Lrpap1, Rpl10a, Myzap, Znhit3, Pex5, Czib, Rere, Wdr45b, Elf1, Faah, Sfrp2,
Tsacc, Herc3, Pole3, Zkscan3, AW554918, Mb21d2, Rcc1, Nmu, Cnih4, Rpl3, Fndc5, C730034F03Rik, Rpgrip1l, Ssu72, Pstpip2, 4930524J08Rik, Ica1l, Swi5, Capza1, Elp2, Dcun1d4, Nsl1, Sppl2a, Ccdc13, Clpp,
Cwc22, Tet3, Dpysl2, Zfp709, Acbd4, Il6st, Fbxo2, Arf4, Tmem79, Gm6658, Tsg101, Polg, Atp6v0b, Mettl13, Atp7b, Nde1, Ogdhl, Dclre1a, Phb2, Cdip1, Elp1, Dmac2, Insig1, Uspl1, Wfdc3,
Rnf38, Ddx49, Prkdc, Bmp7, Pfn2, Bicdl1, Utp14b, Ap1m1, Rab40c, Tdg, Usp5, Cebpb, Mex3b, Recql4, Dtwd2, Zfp346, Tle4, Lysmd1, Satb2, Hint3, Cic, Foxp4, Strbp, Adamts9, Prkrip1,
Cpt1b, Taf4, Suco, Tepsin, Fbxo46, Rpl13, Crip1, Trim39, Ndrg3, Pnisr, Fam193a, Hspd1, Fbxo43, Clint1, Gorab, Pmvk, Eif4g1, L3mbtl4, Pdk1, Atp6v1e1, Cdc40, Smarca4, Zfp280d, G2e3, Crebzf,
Cdan1, Trim23, Fign, Blcap, Ino80b, Sema4b, Ube2f, Eva1c, Nup37, H13, Zhx3, Cd276, Jmjd6, Xpo6, Polr3f, Myo15a, Shb, Rab33a, Tmem80, Polr2m, Psmd9, Rnf141, Dcaf13, Prmt3, Cdca8,
Srrt, Dag1, Rer1, Nol6, Ebf4, Nudt3, Ndufaf5, Stat3, Sbno1, Cenpf, Wdr54, Fbxo32, Trappc1, Nfat5, Rhpn2, Nmd3, Hdac11, Adprs, Fgf20, Qser1, Tesmin, Itpk1, Fbxl12, Hepacam2, Cfap221,
Dap3, Smchd1, Ythdf2, Foxred1, Pitx2, Pih1d2, Tmed5, Xndc1, Podxl2, Rpf1, Trip13, Atp5f1b, Gatb, Hsd17b8, Enoph1, Airim, Pms2, Eif4g2, Tnip2, Trib3, Rrp7a, Dhrs1, Ipo7, Hrh3, Fancc,
Mdh2, Ilkap, Cyp51, Rita1, Utp11, Etfa, Bud23, Tmem9b, Hnrnpdl, Fam227b, Acbd5, Vac14, Dhcr7, Bckdha, Tpm3, Nppb, Gtf2f2, AI854703, Mxi1, Tmem234, Catsper2, Utp3, Pex19, Wrap53, Snrpg,
Shank3, Slc10a3, Afap1l1, Mbtd1, Dcakd, Irf2, Srp72, Tbc1d16, Rabl3, Mrps21, Nalf2, Rabep2, Inpp4b, Gm43517, Schip1, Exosc8, Mfn1, Csnk2b, Utp15, Nudt22, Stim1, Mcfd2, Gls, Pts, Nop56,
Marchf5, Rps27, Exosc3, Ndor1, Mplkip, Iqcg, Mrrf, Eno2, Atp6v1d, Tcof1, Tcaf1, Pyroxd1, Zmiz2, Paip2, Noc2l, Exoc7, Cadm1, Nras, Wdr12, Tmed7, Fam161b, Phc2, Mov10, Cse1l, Amz2,
Pinx1, Gnb2, Trim59, Hycc1, Arv1, Pdhb, Vps13b, Pex13, Maip1, Elavl1, P3h1, Orc1, Mcm10, Tmbim6, Sh3rf3, Mapk7, Use1, Dcun1d1, Kalrn, Arhgef40, Tubd1, Hic1, Klf10, Stx4a, Zfp26,
Cercam, Arhgef2, Mrpl41, Sh3pxd2a, Hdlbp, Ugp2, Cpsf2, Inpp5b, Nktr, Chd1l, Kif24, Vav2, Neurl1b, Wdr53, Zc3h12a, Dnajb4, Polr1b, Hand2, Unc45a, Zfp943, Tatdn3, Agpat2, Cnot1, Slc25a11, Gtf2f1,
Chd6, Pcid2, Slc25a3, Gm27029, Syncrip, Ero1a, Bag1, Psme3ip1, Zmym2, Cope, Itfg2, Cbx8, H4c1, Cenpw, Gle1, Abl2, Tlcd2, Chkb, Cap2, Nipsnap3b, Adamts8, Mpp3, Diablo, Uba52, Atrip,
Lrig2, Rpusd4, Ext1, Kat2a, Rbm12b2, Nup188, Ift20, Lrif1, Rb1cc1, Cnppd1, Dhtkd1, Mkks, Nr2f1, Uchl1, Ssbp4, Rwdd1, Rps10, Nupr2, Ube2a, Fam98c, Cfap298, Syf2, Timm17b, Zdhhc9, Tsga10,
Ap5z1, Kcnq3, Ruvbl1, Atpsckmt, Prkar2b, Uqcrh, Rbbp7, Zfp367, Uba6, Alg2, Sys1, Pla2g12a, Hace1, Gm10941, Tmem203, Grik4, Lypd6b, Tigd3, Cenpp, Ccdc12, Lig3, Ap3m1, Cnn3, Ctnna3, Xpo4,
Yipf2, Nck1, Mettl15, Usp53, Otub1, Dhps, Evi5l, Ccnd3, Cdc20, Manf, Nudt2, Rbbp4, Bcl2l12, Atm, Ankmy2, Lap3, Nsun4, D130043K22Rik, Taf5l, Sclt1, Mettl23, Nsmf, Actn3, Zswim9, Ctps2,
Hmox1, Ric8b, Mtg2, Slc12a8, Trp53inp1, Lgals8, Spag4, Gtf3c4, Erbb4, Ctdspl2, Akr1a1, Pop7, Wbp1, Dffb, Lamtor1, Cul4b, Kpnb1, Rfx5, Plgrkt, Cnot9, Aebp2, Dnai4, Dnaja2, Pigw, Ankrd42,
Tmem258, Psmc2, Xrcc4, Ankrd29, Plcd3, Vipas39, Prxl2a, Ufm1, Prmt7, Pals2, Ptp4a1, Rictor, Ccdc47, Tax1bp3, Rnf44, Golt1b, Mbd4, Etfrf1, Rps19, Scnm1, Agbl3, Kremen1, Ssmem1, Ndufaf4, Rap1gds1,
Arnt2, Mdm2, Tigd5, Rpf2, Tgfbr1, Smad4, Dnajb12, Atf7ip, Ddn, Gtf2i, Tmem53, Camsap2, Ccdc136, Niban1, Cfap251, Dpy19l2, Iqce, Cacna1h, Mtf1, Rnf220, Arfrp1, Ccdc148, Fancg, Setd1a, Ostm1,
Pradc1, Skp1, D3Ertd751e, Fam78a, Med20, Nipa2, Zbtb18, Pdcd10, Tram2, Ppa2, Ppp2r1a, Paxx, Hk1, Cdpf1, Mcm3, Mink1, Bivm, Gtpbp10, Polr3b, Zfp597, Enah, Atn1, Atad1, Arsg, Lrrc51,
Snx5, Chpf2, Gbe1, Spata6l, Fignl1, Eftud2, Elovl2, Ppp3ca, Mynn, Mob1a, Ndufa12, Cad, Ociad1, AU040320, Cdc25c, Igfbp4, Aldoa, Dock5, Tmem259, Asns, Tfdp2, Gba1, Tmem208, Gsn, Arhgef28,
Slc39a9, Eif2ak1, Dynll1, Utp14a, Ttc41, P4htm, Aurka, Esrra, Sco2, Rmnd5b, Dap, Macrod2, Pygl, Rab14, Nudt9, Rad9a, Nudt8, Cdadc1, Spmip7, Glis2, Dnai7, 2010315B03Rik, Pum2, Memo1, Ciapin1,
Styxl1, Intu, Poli, Polr1e, Ranbp1, Sqor, Pofut1, Exo1, Srsf2, Zfp819, Pld3, Slc66a1, Pttg1ip, Zfp109, Nr6a1, Rnf145, Yif1b, Upf3a, Cops7a, Tmem98, Lrriq4, Tex264, Scara3, Ist1, Pphln1,
Cks1b, Casp9, Yap1, Tacc3, Mrps5, Wdr93, Zfp710, Rad18, Sec63, Tmem266, Insr, Dsg2, Tmem222, Huwe1, Ubr7, Ncaph, Utp25, Exoc8, Mogs, Rtn1, Fubp1, Apex1, Thop1, Stxbp4, Pon2,
Ube2e3, Rrm2, Cdh2, Cdca7l, Shq1, Cox6c, Rps6kb2, Ginm1, Hes1, Atat1, Mthfsd, Tsn, Epc2, Wdr46, Ran, Zfp607b, Auts2, Sgo1, Ccdc171, Cbx2, Hikeshi, Kcnd3, Arf3, Dis3, Ovca2,
Dock4, Ppp2r5b, Lypla2, Etfdh, Iqgap3, Slc11a2, Fgfr1, Unkl, Cdca5, Rack1, Ddx42, Arl4c, Sharpin, Polr1g, Fuz, Slc66a3, Pip4k2b, Exoc1, Ccdc191, Lrp11, Zzz3, Erh, Cdc123, Slc6a2, Ppm1d,
Tspan9, Cfap44, Syt5, Uqcc6, Nfx1, St6gal1, Adnp, Faap100, Oxsm, Nip7, Mrpl58, Mcm6, Appl1, Dbp, Zbed4, Tbce, Rrp9, Tubb4b, Maneal, Mnmip1, Vmac, Dvl1, Llph, Nhlrc3, Arfip2,
Cfap57, Tlcd1, Dazap1, Trmt13, Zbtb8os, Bmpr1a, Mtmr9, Vma21, Oip5, Irak1, Rab13, Ccno, Edf1, Slc6a17, Large2, Yrdc, Cirsr, Suz12, Usp10, Pip4k2a, Kat6a, Mkrn1, Syne3, Kif3b, Siah1b,
Ppp1r12c, Gapdh, Ttc33, Slc24a3, Zfp60, Ift122, Slc35e1, Brat1, Slc2a4, Tedc1, Creld1, Pkp4, Srsf11, Coasy, H2-T23, Atf5, Slc25a1, Fgd6, Pprc1, Zfp715, Dctd, Apaf1, Paqr3, Cnot8, Traip,
Slc19a1, Irf3, Atp1b3, Nr4a1, Map3k5, Gbf1, Med18, Ranbp17, Morc4, Rasgef1b, Ube2d3, Slc7a2, Dab2ip, Naa30, Rnf32, Uhrf1, Hspa5, 2700049A03Rik, Fam234b, Reps1, Slc30a9, Hax1, Chpf, Ccdc40, Mmp16,
Rpl5, Dennd1b, Nadk, Ung, Gm2a, Fndc4, Lyrm1, Srcin1, 4931422A03Rik, Actg1, Pfdn6, Zfx, Spcs1, Rcor1, Timm9, Twnk, Ccne1, Chmp3, Sugt1, Taf10, Wiz, Nmt2, Zswim7, Gtpbp2, Kcnh2,
Rrp36, Tvp23b, Ptpn11, Fbxl9, Tspan2, Nop16, Cdk11b, Tmem43, Acacb, Pdcd11, Pdp1, Aco2, Aurkb, Supv3l1, Crnkl1, E2f5, Itprip, Ralgps2, Cdc14b, Gm26938, Gria2, Relb, Spdye4b, Msi1, Exoc5,
4930408O17Rik, Anks1, Xbp1, P4ha2, Mex3c, Cox5b, Fem1a, Rragb, Mmab, Las1l, Eeig1, Plcg1, Shc1, Ca14, Tnik, Zfp110, Naa10, Coq8b, Mrpl40, Tgfbrap1, Wee1, Txndc16, Gpd1l, Med16, Dnah7c,
Vsig10, Ift52, Lig4, Cramp1, Rpl7a, Ppm1g, Pemt, Slx4, Tatdn2, Lhx3, Obsl1, Dctn1, Hrob, Srsf5, Nudt17, Sbspon, Ckap2l, Med29, Kctd7, Bmpr2, Kbtbd3, Paip1, Atp13a3, Heatr5b, Camta1,
Morn1, Gart, C1ql1, Fancl, Dcun1d3, Fsip1, Syce2, Pnpo, Rtca, Uck1, Pigg, Ptbp3, Myl12a, Mrpl46, Rbpj, Asb6, Eaf2, Kirrel3, Cfap69, Dnajc19, Eif5a, Mettl27, Plag1, Vps33b, Ctsd,
Cycs, Zmym4, Atpaf2, Tbcc, Gak, Mtch1, Enkd1, Aplp2, Ube2q1, Maco1, Srebf1, Atp7a, Tmtc3, Rhot2, Ccdc85b, Oxld1, Ttc19, Wnt7b, Fpgs, Lamtor3, Sephs2, Irs2, Uggt1, Dock9, Hmg20a,
Lrrc14, Grik2, Zrsr2, Sec24a, Mitf, Stxbp3, Cfap54, Kbtbd4, Lancl2, Ralgps1, Cyp1b1, Stk16, Ptbp1, Zfp276, Adgrb2, Efcab9, Lif, Tesk2, Scamp4, Lmf1, Tgfb3, Gpr108, Usp19, Sms, 4930404H24Rik,
Mrnip, Pcmt1, Prpf3, Rufy2, Ago3, Phf5a, Ramac, Smpd3, Rassf3, Pik3cd, Sptbn4, Rnf40, Lancl1, Tyw5, Nme4, Emc6, Casp6, Natd1, Foxq1, Lrriq3, Sdf2, Ccnk, Ilf3, Agap1, Polr2l,
Gatad2a, Foxj3, Pacrg, Top1, Osgep, Snrnp27, Nrip3, Klhl28, Hnrnpr, Crk, Asap1, Rpl21, Rbm15b, Zbtb1, Uxt, Crem, Ndufb11, Fen1, Wasl, Ift81, Marchf8, Brwd1, Cggbp1, Taf1a, Rgl2,
Cfap65, Arfip1, Atp6ap1, Orc4, Agbl5, Xntrpc, Vezt, Fkbp1b, Nsun2, Gale, Espl1, Phactr2, Pcna, Mpv17, Rps17, Srf, Acad10, Stk11ip, Igf2bp1, Depdc1b, Tctn3, Pold4, Ssbp2, Ncbp2, Matk,
Timm50, Ntrk3, Mpnd, Trim37, Fig4, Zfp119b, Stx11, Kifc1, Rplp0, Ddx20, Cep55, Midn, Arl8a, Asb7, Ercc1, Cwc15, Top2b, Proca1, Trp53rkb, Ro60, Cdca7, Zyg11a, B3galt1, Reps2, Tceanc2,
Cnpy3, Cyb561a3, Odf2, Gm21981, Cacna2d3, Naga, Ramp2, Mapk3, Gtf3c5, Tmem201, Elmod2, Mrpl28, Fam117b, Rnf19a, Tbc1d10b, Mtrex, Dph7, Stt3b, Mat2b, Tmem150a, Pigx, Denr, Raf1, Zfp458, Mrps15,
Arhgap31, Ccdc66, Pnpla7, Snap47, Lnpep, Smim19, Rad51ap1, Snrpa, Cdiptos, Cul5, Hspbap1, Dpy19l4, Acin1, Ripply2, Vpreb1a, Qtman, Copg2, Pxmp2, Rnf167, Slc25a36, Pkdcc, Srrd, Tma16, Polg2, Wars1,
Stambpl1, Kdm4d, Myo19, Trpc4ap, Lhx2, Mapkap1, Gpsm2, Hps5, Gas2l1, Selenof, 4933424G06Rik, Dstn, Snrpd3, Slirp, Map9, Rab8a, Ppp2r5d, Pex11b, Coa8, Foxn4, Csnk1g2, Ddr1, Bbip1, Klhl35, Lztr1,
Tmem127, Rap2a, Eny2, Cry1, Dapk3, Acvr1b, Katnal2, Celsr2, Ift80, Rsrp1, Ghitm, Pard3, Epha5, Chek1, Napepld, Ankrd9, Ndufaf3, Polr3d, Ankrd45, Ccdc157, Krit1, Gin1, Slc39a6, Yif1a, Tmem63a,
Chpt1, Tgif2, Oxr1, Sec61g, Acaca, Rspry1, Gm5475, Lsm5, Pcbp4, Cd44, Ptdss2, Atp6v0a2, Inha, Mrps33, Actrt3, Srgap2, Pitpnm3, Gtf2e2, Kcng2, Usp21, Psma5, Arl6ip6, Atp6v0c, Tyw1, Lasp1,
Kcp, Rpp21, Nol10, Rundc3b, Cbln1, Cdk1, Oaz1, Pqbp1, Bnip3l, Sun1, Gcn1, Nubpl, Chrna4, Hnrnpf, Lsg1, Mpv17l, Dvl2, Tbrg4, Krabd3, Atp5mc1, Serf1, Cdkn2aip, Chchd7, Snrnp70, Ca8,
Ppp2r5e, Flot1, Eif6, Rbm26, Kif1c, Alg11, Rasa3, Dhx38, Ap2a1, Dbf4, Entpd6, Pik3r3, Mast4, Sobp, Dsn1, Uqcrc1, Tom1l2, Eif4ebp2, Rbm19, Dusp22, Urod, Nab1, Golgb1, Lipt1, Bcl9,
Map4k1, AA474408, Ppp1r9b, Abhd11, Opcml, Ctsh, Rptor, Rab3a, Fuom, Igfbp2, Eif2b2, Akt1, Git1, Myh10, Ddrgk1, Agfg1, Magi1, Fam174c, Naa15, Abhd14b, Wdr26, Cacna1c, Vps33a, E2f1, Sdf4,
Kntc1, Arpc5, Ptp4a2, Marchf3, Pmm1, Slc36a1, Galt, Zeb1, Txn2, Rft1, Kif17, Agfg2, Safb2, Fbxw17, Cetn2, Kbtbd12, Adgra3, Hspa8, Gm10306, H3c2, Scap, Cmtr1, Dus1l, Gtf3c1, Grpel1,
Nle1, Mboat1, Tbccd1, Kctd17, Prokr1, Eif1ad, Nfkbiz, Dnmt3a, Lrrc40, Epg5, Cplx3, Gatad2b, Nudcd2, Zfp579, BC025920, Xkr8, Pacs2, Mbd5, Gpalpp1, Cog7, Eif4enif1, Slc41a2, C2, Ssbp3, Atp5po,
Dxo, Ncaph2, Nudt16, Asb15, Prr3, Ppan, Cdk8, Stard10, Poglut2, Agpat1, Ninj1, Sinhcaf, Aldh7a1, Osbp2, Eif4h, Nup155, Chka, Asl, Cux1, Rab3gap2, Stam2, Fhad1, Lacc1, Coa4, Pou2f1,
Rnft1, Siral2, Chn1, Usp48, Lrba, Usf1, Rida, Ccng2, Entrep3, Tprg1l, Pdpk1, Vps53, Zbtb37, Xkr6, Tmem170b, Nsmce1, Akap9, Mex3d, Slc35a1, Proser1, Crcp, Paf1, Ice2, Scaf1, Tent5c,
Dnah7a, Gatad1, Ptk2, Coq4, Lrrfip1, Agbl4, Tmem87b, E2f8, Stpg1, Gps2, Emc10, Cdk13, Frg2f1, Lrrc27, Smndc1, Egr2, Slx4ip, Tmem223, Cenph, Arhgap35, Smu1, Btf3, Vps13a, Pigp, Arrb2,
Retreg3, Rusc2, Rbm4, Gpr180, Tmem217, Rpl35a, Cnp, H2bc7, Tfdp1, Lbhd1, Gcdh, Gpank1, Hpf1, Irf8, Eps15, Ift46, Vps26a, Slc43a2, Pygb, Zfpl1, Septin11, Coq8a, Rangrf, Tsen15, Tbc1d20,
Sco1, Slc35e3, Kdm3a, Get4, Ccna2, Gm20431, Arl3, Rhobtb3, Rnf214, Prpf19, Atrx, Smdt1, Afmid, Cdca3, Als2, Hnrnpd, Ndufa3, Tbc1d4, Rora, Slc22a23, Snph, Tcp11l2, Fam8a1, Smpd4, Pias2,
Hemk2, Sec11c, Plekho1, Hsd17b7, Fam120c, Bsdc1, Hps1, Tom1l1, Rrp12, Ubn1, Hsdl2, Pgap3, Mroh8, Pgrmc2, Safb, Rac3, Eif3k, Pigo, Zswim8, Adprm, Kptn, Plekha4, Kdm7a, Ahctf1, Azin1,
Ubb, Arl16, Gadd45g, Bloc1s1, Spef1, Cnst, Fto, Snrnp25, Atxn2, Rplp2, Zwilch, Fbxw11, Pard6b, Atxn2l, Ikzf5, Serp2, Ttll11, Fam169a, Eif3j1, Wdr1, Gsto1, Mpi, Ube2e2, Tsen54, Dgcr2,
Cdv3, Rpl35, Ints13, Znrf3, Rprd2, Dusp1, Zbtb46, Lrrc59, Parl, Narf, Chchd5, Papola, Hif1a, Smad5, Slc49a4, Ptges3l, Mdc1, Bicd1, Rhbdd2, Pisd, N4bp2l2, Vwa2, Secisbp2, Rnf5, Sike1,
A230052G05Rik, Tmem169, 1700064H15Rik, Tspan5, Plxdc2, Gstz1, Leng8, Rwdd2a, Raph1, Slc35c1, Phf23, Skap2, Proser3, Inava, Lrriq1, Rad54b, D630045J12Rik, Paxip1, Rfng, Gabarapl2, Pign, Qdpr, Npepl1, Hexd, Csnk1a1,
Xpo1, Armc7, Galnt9, Ppm1a, Dip2a, Sh2b3, Pax5, Mxd3, Taf11, Zfp760, Tssk6, Tapbp, A830005F24Rik, Marveld2, Rbm38, Pbx4, Gps1, Ube2q2, Ak8, Ddhd2, Fads2, Mtarc2, Frs3, Pole, Zfp408,
Exoc2, Ralgds, Coq7, Mettl28, Bptf, Ddah2, Sap30, Cbx5, Usp43, Large1, Pheta2, Tmcc1, Ripk1, Hipk3, Erap1, Mtnap1, Srd5a3, Stau2, Odr4, Lekr1, Srd5a1, Dpp7, Cyp46a1, Pabpc4, Gemin8,
Zcrb1, Chchd4, Fam241b, Lysmd4, Adam11, Spata7, Itpa, Impdh2, St6galnac6, Slc16a14, Med12, Stx8, Tmed2, Agps, Rnf123, Naa60, Gm29427, Cep112, Golim4, Znrf1, Gpatch4, Zranb3, Relch, Nr2f6, Cdk2ap2,
Stk11, Rgl1, Sass6, Unc80, Fbxo44, Scrn3, Bscl2, Gpc2, Pde10a, Efcab6, Tpt1, Glmn, Gpx3, Rasa2, Tle2, Qtrt1, Clta, Afdn, Nat10, Cfap299, Dr1, Adam9, Grtp1, Iftap, Cnnm4,
Cpne9, Gtf3c3, Wdr73, Ak9, Nmbr, Set, Gpr137b, Usp36, Fhl1, Bend5, Cacnb3, Bcorl1, Kif9, Hmgb3, Nagpa, Gabrb3, Eif1a, Cdca4, Eif3c, Hs2st1, Taf1b, Mydgf, 6330409D20Rik, Rogdi, Pierce2,
Rbm14, Rab11a, Rtf2, Sde2, Tnrc18, Gm10778, Zfp687, Antxr2, Mettl6, Rpap2, Cbx6, Wdhd1, Clcn7, Arhgap26, Wbp2, Atg12, Ift22, Chst3, Nln, Gprin1, Depdc5, Inpp4a, B3galt6, Ccna1, Abhd15,
Ywhah, Serf2, Thyn1, Hs3st5, Cep44, Eef1g, Dmxl1, Gtf2a1, E030030I06Rik, Rnft2, Ndc80, Bola1, Otud4, Wrap73, Lmtk3, Sun2, Fubp3, Scg3, Cops9, Arid4a, Srrm1, Prelid1, Ptpdc1, Jakmip1, Ston1,
Gramd4, Ankle2, Fbxo6, Ivns1abp, Capn10, Sec31a, Adamts3, Cbfb, Wdr31, Lnpk, Mrpl51, Septin4, Atp6v1g2, Foxd2, Lrrc73, Anxa2, Mindy1, Kif18b, Polrmt, Pdcd5, Usp38, Txndc5, Msh5, Hspa14, Zfp729b,
Ppie, Dyrk1a, Yod1, Tspan4, Six5, Anp32a, Kcnj5, Usp20, Atp8b2, Wdr74, Mea1, Gm3625, Alg9, Usf2, Stard7, Nrg3, Dram1, Usp37, Tbl3, Spin1, Tmem131l, Tmem164, Slc67a2, Trnt1, Nop14,
Rsbn1, Adgre5, Mrpl11, Mrm3, Bhlhe41, Cryz, Cdk9, Synj1, Ncor2, Mocs1, Pkn2, Erlin1, Znrf2, Sav1, Wapl, Cyb5d2, Atosb, Nap1l4, Tnfaip1, Vta1, Hpca, Tm7sf2, Npc2, Wdr3, Rbm15,
Mapre3, Ube2i, Gsk3b, Aldh9a1, Ppt1, Mtmr2, Ripk4, Sae1, Disp2, Nrdc, Arl5b, Zfp57, Rasl11b, Tmem214, Csnk2a2, Gpn2, Oaz2, Txndc17, Tuba4a, Nasp, Klhl18, Timm10b, Ggps1, Tent5d, Nbdy,
Trappc8, Lcorl, Epha2, Rab11fip3, Zdhhc7, Nudt5, Sart3, Sumf1, Chd7, Rab4b, Tubg1, Mfsd1, Ing2, Skp2, Diaph3, Khdrbs2, Arhgap33, Exosc4, Slc25a53, Mxd4, Mob3a, Cox6a1, Kdm1a, Slc25a23, Smarcc2,
Armc6, Zfp438, Nod1, Foxj1, Ehd3, Sfswap, Tdrd7, Setd3, Auh, Ergic2, Npat, Cibar1, Zgpat, St7l, Cx3cl1, Usp40, Mtfr1l, Pbk, Anapc5, Zfp174, Pkn3, Psph, Stk33, Rmi1, Klf13,
Hira, Cbln3, Haus8, Ankrd40, Nox4, Armh1, Chrd, Nmnat2, A930033H14Rik, Dpm1, Mcm7, Atic, Htra2, Ciart, Parp3, Rpl23a, Gm7008, Nob1, Mrpl33, Ftsj3, Zfp788, Tfap4, Idua, Pabir2, Mtus1,
Ltbp1, Tmem237, Mis12, Tmem184b, Golga5, Mtmr14, Nbea, Slc6a8, Hmces, Dalrd3, Exosc9, Tmem94, Calm3, Srm, Tpgs2, Elf2, Smim14, Pigt, Slc7a6, Akt1s1, Megf9, Abhd17c, Mybbp1a, Klhl17, Tmem120b,
Ppp1r35, Hsph1, Slc25a26, Nmnat1, Ppil1, Sec11a, Plpp5, Hk2, Tmem19, Ndufa5, Dnai1, Mn1, Rpn2, Nup58, Atp5pb, Cul9, Mtx3, Tbl1x, Luc7l, Calu, Herc2, Mrps11, Topbp1, Uqcr11, Suv39h2,
Maf1, Lyar, LTO1, Utp18, Patj, Katnip, Tex9, Serpini1, Tmem175, Zc3h7a, Stmn1, Scrt1, Abhd18, Med14, Cog8, Dda1, Mlkl, Acad11, Chtop, Bag5, Pdss1, Anapc10, Mgat2, Coa5, Slc16a6,
Bcl2l11, 4933430I17Rik, Slc7a4, Gpi1, Trmt2a, Mark2, Ecsit, Zc2hc1c, Nipal3, Uhmk1, Pafah2, Maoa, Nkain1, Preb, Spag16, Prpf40a, Zfand5, Zscan22, Hcn4, Fam3c, P4hb, Ssr4, Phax, Cdk20, Derl2,
Grcc10, Ubxn1, Zfp277, Acads, Parp2, Anks1b, Aste1, Aen, Foxo6, Ocel1, Map3k14, Hcn3, Smad2, Ikzf2, Slc39a7, Lpcat1, Gucy1a2, Tead3, Syndig1l, Yaf2, Tm9sf2, Rabgef1, Tmem107, Spaca9, Rgs3,
Mettl1, Ap5m1, Zfp511, Stag2, Rpl36a, Mad2l1, Ttc21b, Cebpzos, Pwwp2a, Ndufab1, Bloc1s3, Nedd4, Arhgap1, Psmd12, Cfap58, Gpatch11, Crot, Cmss1, Ark2c, Ctsa, Zkscan2, Tmem8b, Mrpl47, Prrg3, Trabd,
Gpr137, Sin3a, Rbmxl1, 1600014C23Rik, Slc37a3, Polb, Eya1, Gmeb2, Usp13, 2310061I04Rik, Gfm2, Cep41, Mlh3, Snx7, Hdac7, Zfp105, Dync2h1, Mis18bp1, Mrps12, Tiprl, Acsl6, Wdr81, Dph3, Rdh5, Tulp3,
Zbtb7c, Gm9955, Hap1, Trmt61a, Ctbp1, Snapin, Igf1r, Gm10840, Gemin2, Dnmt3b, Aph1c, Scp2, Ttll5, Thoc3, Lrrc41, Dnajc6, Gsto2, Ogfod1, Zmynd19, Creb3l1, Tafa5, Pdss2, Cfap61, Ywhaz, Cyb5a,
Coa6, Cit, Thbs3, Psmc3ip, Gpr85, Ets2, Cnnm3, Grhl1, Dnhd1, Noa1, Tmem106b, Ank1, Swsap1, Ppih, Lrr1, Usp28, Kctd9, Slc35a5, Col4a1, Fbxo21, Trmt10b, Eif3i, Cspp1, Acad8, BC034090,
Rhobtb1, Anapc11, Map1lc3b, Pex11a, Gdf9, Klhdc10, Fdxr, Nfe2l1, Tnrc6b, Klf3, Il27ra, C1d, Mgat1, Gmpr2, Spata1, Larp1b, Idh1, Lmtk2, Eml2, Kdg4, Sp4, Trrap, Psmd13, Lrfn1, Pogk,
Ears2, Nrxn1, Zfp101, Ferry3, Ngrn, Stat5b, Txndc9, Pi4ka, Eif4a1, Zfp777, Ap1ar, Thap1, Spryd4, Pa2g4, Alkbh3, Dusp12, Derpc, Shcbp1l, Nbeal1, Dctn3, Commd6, Pcdh15, B3gnt7, Rxra, Ccl25,
Ssr2, Snx15, Tbc1d19, Orc5, Tpx2, Nos3, Cnot2, Dok2, Marf1, Fam53a, Zfp142, Tor2a, Cnih3, Pibf1, Kcnmb4, Psmc5, Hps4, Neurl2, Lpcat3, Zbtb45, Nmt1, Mtx1, Ppp1r9a, Fxr1, Macroh2a1,
Ubc, Sugct, Btbd10, Rbm39, Rsl24d1, Trappc4, Pno1, Dbil5, Atg16l1, Slc29a3, Vps18, Rassf1, Zfp1006, Src, Cnnm2, Zbed6, Lsm7, Apeh, Tas1r1, Coq2, Ndufs7, Ubn2, Nol4l, Shoc2, Spns2,
Doc2b, Bag6, Med8, Tsc22d1, Fbxo7, Abcf1, Dsp, Shcbp1, Srsf6, Fbxw5, Lin52, Gm29394, Kif2a, Hspa1b, Cep350, Vwa8, Blvrb, Moap1, Fdft1, Zfyve27, Slc37a2, Psmc3, Sp1, Armc2, Ankle1,
Rab12, Slf1, Tanc2, Bbs5, Top3b, Hmgb2, Smim10l1, Mboat2, Sf3a2, Cbs, Eef1b2, Pdzrn3, Tmem267, Hnrnph1, Gm5468, Myd88, Mier1, Prkar2a, Ubap2l, Mis18a, Inhca, Fbxo5, Rnf10, Hnrnpu, Rps2,
Akap17b, Alk, Icmt, Mapkbp1, Adcy9, Ubr5, Ctns, Rps27l, Snrpa1, Smim8, Adrm1, C1qtnf4, Kcnip1, Zfp551, Vps52, Asap2, Vps51, Asrgl1, Ephb2, Cacybp, Mgme1, Ctu2, Card10, Dyrk3, 4933408J17Rik,
Vps54, Plpp2, Hip1, Jmjd4, Pnkp, Pbrm1, Thg1l, Ubtd2, Acyp1, Mrpl57, Rcbtb1, Kars1, Rad51c, Emg1, Svbp, Ndfip2, Mapk14, Srr, Itsn1, Ankrd16, Pafah1b3, Samd4, Acadsb, Chuk, Gpr19,
Ppp2r2d, Kcnk12, Nelfb, Lmna, Kcnq1, Knop1, Zfp959, Sgtb, Ccdc146, Tsfm, Supt20, Maea, Cfap206, Naa35, Son, Epn3, Cage1, Mpz, Arfgef1, Ddx24, Katnbl1, Stil, Gm21992, Mettl25, Sp3,
Dyrk1b, Farsb, Unc119b, Atp6v1a, Jarid2, Ubl5, Bnip1, Nfrkb, Entpd1, Prmt5, Zfhx3, Grb10, Prkar1b, Tex14, Mdn1, Smpd2, Mapkapk5, Slc1a1, Zgrf1, Hexim2, Ddx21, Tprkb, Max, Pus10, Dhx30,
Rnf128, Fkrp, Bace1, Zfp940, Katnb1, Mycbp2, B4galt5, Snrnp200, Rfx3, Pin4, Hspg2, Ppp1r12a, Socs4, Atp5f1e, Depdc1a, Zfp703, Klhl10, Phf7, Adh5, Spsb3, Larp7, Rpl6, Dcaf8, Tmem218, Sik3,
Rnf135, Bbof1, Cpeb2, Mcph1, Ttc4, Gde1, Dact1, Barhl1, Sec61b, Sirt3, Atf1, Ankib1, Echdc2, Btbd9, Paox, Jpt1, Gtf2h2, Cbx7, Msto1, Gba2, Parpbp, Mri1, Tm2d2, Elapor1, Ddx31,
Bub1, Zbtb10, Uqcc2, Caskin1, Srpra, Ptk2b, Bcl7c, Nsun6, Rps6kc1, Tango2, Gnas, Srl, Pik3ip1, Zfp946, Gnpat, Tef, Sall4, Zfp707, Nadk2, Fnbp1, Mta1, Glod4, Rab11fip2, Kcnh6, Med6,
Arfgap1, Dhx40, Chmp6, Litaf, Nalf1, Zfp641, Arl6ip4, Rell2, Agrn, Zfp961, Ttc13, Kctd13, Dmxl2, Dzank1, Drc3, Otud5, Chic2, Smarcc1, Ap4m1, Ggact, Ccs, Idi1, Kpna1, Iars1, Itpr3,
Brox, Ifngr1, Tfe3, Zbtb25, Rasgef1c, Ap2b1, Zpbp2, Ribc2, Bop1, Noc4l, Ppp1r15a, Rad51, Ppara, Tlcd3a, Snx29, Bhlhe40, Rtn4ip1, Cpt2, Msh3, Hivep1, Trappc13, Pak1ip1, Zcchc4, Fbxo10, Wdsub1,
Cmtr2, Igsf3, Vps9d1, Osbpl5, Rheb, Kxd1, Itpripl1, Iscu, Mau2, Gne, Tent4a, Gng5, Swt1, 6430550D23Rik, Ccnjl, Dkc1, Zfp169, Zfp523, Dtl, Dazap2, Pabpc1, Atp6v1h, Brd3, Ppp1r3e, Ttpal,
Kpna2, Mcm3ap, Dcp2, Mrps23, Gm5447, Asnsd1, Ep400, Matn3, Tubb2a, Ggnbp2, H3c1, Cc2d1b, Carf, Ccdc73, Tk1, C2cd3, Igdcc3, Tmf1, Zfp354c, Npcd, Sarnp, Adamts10, Ccne2, Ylpm1, Setx,
Rhob, Fiz1, Ptov1, Phf3, Pigl, Sez6l2, Lrrc28, Kcnab2, Asb3, Ipo4, Kifc3, Spata33, Dek, Tmem131, Zfp384, Phospho1, Lmnb2, Camsap1, Nckap5l, Smg6, Zfp593, Rnf121, Ubald1, Rxrb, Oxnad1,
Nr2c1, Nt5c, Cacng3, Hsp90ab1, Mycl, Urb2, Crebrf, Creb1, Itpr2, Tbc1d31, Prdx1, Cystm1, Arid3b, Acp6, Ptgr3, Prkaca, Ppp5c, Nav1, Fbxl8, Tlk1, Msh2, Xpot, Dhx33, Decr1, Pitpnm2,
Plxnb1, Psme1, Tmem179, Lhpp, Arhgap11a, Ssc4d, Tmem41b, Dnaaf10, Sfr1, Marchf6, Phf13, Gltp, Eif5, Tab2, Hp1bp3, Tbrg1, Grik5, Trim7, Rnf7, Tsc22d2, Szt2, Gse1, Tomm40l, Park7, Uqcrq,
Aamdc, Mfsd11, Aktip, 4933427D14Rik, Pole4, Wnt2b, Tada2a, Ttll8, Cntrob, Accs, Hipk2, Znhit6, Olig1, Srsf4, Cryzl1, Mecr, Uck2, Ankrd33b, Rangap1, Alg5, Dlg1, Bad, Sh3bp5l, Rfk, Plekhf2,
Gnpda1, Tmem219, Calm1, Fis1, Tfam, Uap1l1, BC106179, Ywhaq, Hmga1, Aptx, Dolk, Fam168a, Mier2, Abcd1, Pex7, Homer1, Hmgb1, Snupn, Dennd5a, Erlec1, Recql, Brd8, Pomt1, Usp3, Gnpda2,
Akap1, Tbcb, Zfp932, Atp5mc3, Bcat2, Pex12, Arpc5l, Psmb4, Pfkfb2, Rest, Smg5, Ncdn, Synj2bp, Ect2, Prdm5, Ppp1r13l, Rps6ka4, Pnck, Slc18b1, Psma2, Slc12a9, Tmem129, Wdr25, Gm43720, Ndufaf8,
Zzef1, Dbr1, Zfp639, Gins1, Stx2, Lins1, Nlk, Ints7, Thumpd3, Cfap97, Osgin2, Hydin, Camk2g, Tsr3, Ift172, Lfng, Afg3l1, Hexim1, Lef1, Tcf4, Ppm1e, Samd8, Fbxl20, Fbxw9, Pabpn1,
Fras1, Hspa4l, G3bp1, Gm20517, Desi2, Rnpc3, Plekhm3, Zbtb49, Prkab1, Mrpl12, Srcap, Nt5c3b, Arrb1, Zfand3, Trappc12, Kcnn2, Rpl30, Mageb3, Golga2, Ttk, Rsph3b, Nudt6, Rev3l, Limd2, Impa1,
Med24, Mgll, Yy1, Dph6, Map3k12, Trp53, Usp46, Haus5, Adarb1, Rpl13a, Ppip5k1, Tex22, Chchd2l2, Abcc5, Optn, Tmem216, Cdc42bpg, Trim46, Ice1, Nr1h2, Tsr1, Luc7l2, Mettl5, Cdnf, Boll,
Tmem150c, Ficd, U2af1l4, Higd2a, Rnf166, Cfap36, Extl2, Gm20695, Ift57, Cybc1, Ubxn6, Dmap1, Abl1, Aph1a, Akap7, Spice1, Plpp7, Cinp, Nat8f1, Neu1, Pcmtd1, Syngr1, Kansl1l, Ppp2r5a, Nrbf2,
Zfp143, Nfs1, Glyr1, Inca1, Ccdc28a, Fgd3, Pdia3, Myh9, Gm3667, 1700001O22Rik, Eif3b, Prdx5, Psme3, Stox1, Slc20a1, Ncapd2, Cfap119, Rgp1, Pelo, Parg, Slc25a35, H2ac20, Smc2, Slc35b1, Bloc1s6,
Epm2aip1, Tmem121, Pus1, Ppp2r3c, Dnajc2, Ssh2, Ift54, Pik3c3, Trim2, Mob3c, Rpl4, Ddx19a, Pik3r4, Ippk, Cct3, Hdhd2, Degs1, Bzw2, Sigmar1, Abitram, Mrpl55, Zfp513, Gar1, Dcun1d2, Pdcd2l,
Phkg2, Lhfpl5, Nelfa, Cstf3, Glmp, Tle6, Paics, Gtf2h1, St6galnac3, Gsx1, Timm21, Casc3, Mdk, Dnajb1, Mphosph9, Ddx18, Bcas3, Msrb1, Wfs1, Zbtb4, Atrnl1, Zc2hc1a, Med22, Cacna1d, Fhip2a,
Pjvk, Nufip2, Pcyt2, Zc3h15, Laptm4a, Rom1, Nrg4, Begain, Barhl2, Pde4d, Pacrgl, Jade2, Nmrk1, Apc, Ube2c, Rps5, Pigz, Ebna1bp2, Slc35f6, 9030612E09Rik, Slc35a2, Prkcz, Sbf2, Glra1, Stag3,
Morf4l2, Ilrun, Cep95, Lin54, A130057D12Rik, Fancb, Zpr1, Sarm1, Ubxn2a, Dnaja1, Vgf, Klc4, Ccm2, Pak3, D430041D05Rik, Cct7, Cracdl, Zbtb2, Amdhd2, Prpf38a, Snf8, Cdca2, Rps8, Zfat, Ubfd1,
Flt3l, Kiaa0100, Rab23, Dnaaf19, Dym, Mfn2, Septin7, Arnt, Pcyt1a, Ddt, Fbxl3, Kyat1, Porcn, Mllt3, Fam221b, Mapt, Ankrd12, Npm3, Hmgn2, Rpl28, Hsf1, Rnf138, Spmap2l, Fam163b, Alg14,
Banf1, Ywhab, Washc2, Pdrg1, Capns1, Phkb, Ddx51, Rps18, Dydc1, Prickle4, Akap13, Htr6, Dtx3, Mrpl48, Fam13c, Dyrk2, Shld2, Galnt7, Rimkla, Nphp4, Rab5a, Metap1d, Immp2l, Ppp4r3b, Mapkapk3,
Dnmt1, Shmt1, Mta2, Rbm4b, Slc7a6os, Tm9sf1, Erbb3, Sgk3, Fam53b, Eno1, Ehmt2, Sec61a1, Naa12, Pheta1, Marchf10, Psme4, Dnttip1, Rnmt, Ska3, Adgrb3, Serpinb6a, Phtf1, Erg28, Tpmt, Hyou1,
Prodh, Wdr89, Ndufs1, Gins3, Cdc25a, Bap1, Ppfia3, Bmi1, Birc5, Pfdn4, Cops6, Nol8, Smn1, Mms22l, Cimap2, Tlk2, Gas7, Poll, Zhx1, Tchp, Slc26a2, Heatr1, Lsm2, Ruvbl2, Sub1,
Smc1b, Unc50, Ktn1, Lrrc45, Tbc1d22a, Ror2, Fkbp1a, Pcif1, Cops8, Septin2, Mcoln2, Cyb561d1, Kif15, Adsl, Ccdc137, Nnat, Slc25a40, Pcx, Itgb4, Ppox, Acad12, Fars2, Slc38a2, Rnaseh2b, Nxnl2,
Psmg3, Pms1, Suv39h1, Chfr, Ccnl2, Cish, Dut, Ggnbp1, Sbno2, Kiss1r, Acap3, Ldah, Hs3st4, Nsun7, Zfp661, Eif2s3x, Far1, Cpeb3, Kif20a, Mrm1, Smad7, Actr1b, Zdhhc4, Alg13, Ago2,
Nsrp1, Lrrc1, Apba1, Cecr2, Chaf1a, Pank2, Ndufaf7, Add1, Usp2, Slc33a1, Snd1, Ap1s2, Ivd, Kank4, Inka1, Mettl26, Lmo4, Mrps10, Kat6b, Svil, Phlda3, Gtf2a2, Mlf2, Ttf2, Immt,
Slc35a3, Myl6b, Zfp791, Cyb561, Kbtbd6, Rps6ka5, Ttc39d, Fastkd1, Hmmr, Erfe, Zcchc2, Ankhd1, Nup85, Uba5, Palld, Diaph1, Rnf181, Whr1, Nipbl, Cep126, B4galt2, Rcor3, Grhpr, Ints5, Ppard,
Efnb2, Wnt11, Nop58, E130114P18Rik, Fkbp8, Nans, Aurkaip1, Ndufv1, Polq, Jtb, Camk1, Rpl27, Nme5, Axin1, Agtpbp1, Msl2, Rnf227, Gm42878, Guk1, Zfp672, Trappc2l, Grk2, Zdhhc16, Hopx, Actr2,
Rbm6, Mtfr2, Lratd1, Snrpe, Dclk2, Grwd1, Timm23, Cfap52, Fbxo33, Ccdc18, Jmjd7, Dhfr, Atad3a, Frmd5, Bod1, Pusl1, Snx11, Zkscan8, Idh3g, Aip, Pals1, Adgrl1, Rbsn, Spring1, Calm2,
Tmem59, Ipo5
